# muscle tissue morphogenesis

Organism: Bos taurus
Source: Gene Ontology annotations
Aspect: biological process
Evidence codes: IEA electronic annotation

The process in which the anatomical structures of muscle tissue are generated and organized. Muscle tissue consists of a set of cells that are part of an organ and carry out a contractive function.

Genes annotated directly (1):
- SHOX2 (SHOX homeobox 2): involved in, IEA

Further genes annotated to more specific terms (26):
ANKRD1, BMP10, DSP, EDNRA, EFEMP2, ENG, FKBP1A, FOXH1, HAND1, LRP2, MED1, MYH7, MYL2, MYLK, MYLK2, NOG, NOTCH1, POU4F1, PROX1, S1PR1, SMAD7, TBX20, TCAP, TGFB1, TNNI3,
ZFPM2

Identifier: GO:0060415
Parent terms: is a tissue morphogenesis; part of muscle organ morphogenesis
Child terms with annotated genes: cardiac muscle tissue morphogenesis (24); aorta smooth muscle tissue morphogenesis (3)
